H4K8ac_IMR90 (part 3 of 3)
Homo sapiens, Harmonizome dataset Roadmap Epigenomics Histone Modification Site Profiles

Set type: histone modification site profile
Association: gene-histone modification site profile associations by modification of histone near gene in cell or tissue
Measurement: histone DNA-binding by ChIP-seq

Genes, continued:
RIOX2, RIPK2, RIPOR1, RIT1, RITA1, RLF, RLIG1, RLIM, RMC1, RMDN3, RMI1, RMND5B, RMP64, RNASEH1, RNASEH2A, RNASEH2C, RNASEL, RNF103, RNF111, RNF113A, RNF115, RNF121, RNF123, RNF126, RNF13,
RNF135, RNF138P1, RNF139, RNF141, RNF146, RNF166, RNF167, RNF182, RNF2, RNF20, RNF216, RNF217, RNF25, RNF32, RNF32-DT, RNF34, RNF38, RNF7, RNF8, RNGTT, RNMT, RNPC3, RNPS1, RNU4ATAC, RNU6ATAC,
ROCK2, ROM1, ROPN1L, ROR2, RP2, RPA1, RPA2, RPAIN, RPAP1, RPAP3, RPE, RPGR, RPGRIP1L, RPIA, RPL12, RPL14, RPL15, RPL18, RPL22, RPL22L1, RPL23, RPL23AP7, RPL23AP82, RPL27, RPL31,
RPL32, RPL34, RPL35A, RPL36, RPL36AL, RPL39, RPL39L, RPL7, RPLP0, RPLP1, RPN1, RPN2, RPP25L, RPP30, RPP40, RPPH1, RPRD1A, RPRD1B, RPRD2, RPS13, RPS15A, RPS20, RPS23, RPS26, RPS3A,
RPS4X, RPS6, RPS6KA1, RPS6KA6, RPS6KB1, RPS6KB2, RPS6KC1, RPS7, RPTOR, RPUSD1, RPUSD3, RPUSD4, RRAGC, RRAS, RREB1, RRM2, RRN3, RRN3P2, RRP1, RRP12, RRP15, RRP1B, RRP36, RRP7A, RRP7BP,
RSAD1, RSBN1, RSF1, RSL1D1, RSL24D1, RSPH3, RSPH4A, RSPRY1, RSRC1, RSRC2, RSRP1, RSU1, RTCB, RTF2, RTKN2, RTL10, RTL3, RTL6, RTL8A, RTL8B, RTL8C, RTN4IP1, RTRAF, RUFY2, RUFY3,
RUNDC1, RUNX1, RUNX2, RUVBL1, RWDD2B, RWDD4, RXFP4, RXYLT1, RYBP, RYK, S100A13, S100A3, S100PBP, S1PR5, SAAL1, SACS, SAMD10, SAMD11, SAMD12, SAMD15, SAMD5, SAMD8, SAMD9L, SAMHD1, SAMM50,
SAMTOR, SANBR, SAP18, SAP30, SAP30BP, SAR1B, SARAF, SARS2, SART1, SASH1, SAT1, SAYSD1, SBDS, SBDSP1, SBF1, SBK2, SC5D, SCAF11, SCAF8, SCAMP1, SCAMP2, SCAMP3, SCAMP4, SCAND2P, SCAND3,
SCAP, SCARF2, SCARNA16, SCARNA3, SCLY, SCMH1, SCML1, SCML2, SCN8A, SCNM1, SCO1, SCPEP1, SCRIB, SCRN2, SCRN3, SCYL1, SCYL2, SCYL3, SDAD1, SDCBP, SDE2, SDF2, SDF2L1, SDHAF1, SDHAF4,
SDHAP1, SDHAP2, SDHD, SDR39U1, SDR42E1, SDSL, SEC11C, SEC13, SEC14L1, SEC22A, SEC22C, SEC23A, SEC23B, SEC24A, SEC24C, SEC31B, SEC61A2, SEC61B, SEC61G, SEC62, SECISBP2L, SECTM1, SELENBP1, SELENOI, SELENOK,
SELENOS, SELENOT, SELENOW, SEM1, SEMA3C, SEMA4B, SEMA4F, SEMA5A, SEMA6C, SEMA7A, SENP1, SENP2, SENP5, SENP6, SENP7, SEPSECS, SEPTIN11, SEPTIN2, SEPTIN7, SEPTIN7P2, SEPTIN7P9, SEPTIN8, SERBP1, SERF2, SERGEF,
SERHL2, SERINC1, SERP1, SERP2, SERPINB8, SERTAD2, SESN2, SESTD1, SETD2, SETD5, SETD6, SETDB1, SETMAR, SETX, SF1, SF3B2, SF3B4, SF3B5, SF3B6, SFI1, SFPQ, SFSWAP, SFT2D2, SFT2D3, SFTA1P,
SFXN4, SGCE, SGF29, SGK3, SGMS1, SGO1, SGO2, SGSH, SGSM3, SH2B1, SH2D6, SH3BGR, SH3BGRL, SH3BP4, SH3D19, SH3GL1, SH3GLB1, SH3PXD2A, SH3RF2, SH3RF3, SH3TC2, SH3YL1, SHARPIN, SHFL, SHISA4,
SHISA5, SHKBP1, SHLD2, SHMT2, SHPK, SHPRH, SHROOM4, SIAH1, SIAH2, SIGMAR1, SIKE1, SIL1, SIPA1, SIRAL1, SIRAL2, SIRT1, SIRT2, SIRT3, SIRT5, SIRT6, SKA1, SKAP2, SKP1, SLA, SLBP,
SLC10A3, SLC10A7, SLC11A2, SLC12A9, SLC15A3, SLC15A4, SLC16A1, SLC16A13, SLC17A5, SLC18B1, SLC19A1, SLC19A2, SLC1A1, SLC1A4, SLC20A2, SLC22A17, SLC22A4, SLC22A5, SLC25A11, SLC25A12, SLC25A14, SLC25A15, SLC25A16, SLC25A19, SLC25A20,
SLC25A21, SLC25A23, SLC25A26, SLC25A28, SLC25A29, SLC25A3, SLC25A33, SLC25A38, SLC25A4, SLC25A43, SLC25A44, SLC25A46, SLC25A53, SLC26A11, SLC26A2, SLC26A6, SLC27A3, SLC27A4, SLC29A1, SLC29A3, SLC2A12, SLC2A3, SLC2A6, SLC30A1, SLC30A4,
SLC30A5, SLC30A6, SLC30A7, SLC30A9, SLC31A1, SLC31A2, SLC33A2, SLC35A1, SLC35A2, SLC35A3, SLC35A5, SLC35B1, SLC35D1, SLC35D2, SLC35D4, SLC35E2B, SLC35E3, SLC35E4, SLC35G1, SLC35G2, SLC35G6, SLC35H1, SLC37A2, SLC37A4, SLC38A10,
SLC38A12, SLC38A4, SLC38A9, SLC39A1, SLC39A11, SLC39A12, SLC39A9, SLC40A1, SLC41A1, SLC43A1, SLC44A3, SLC46A1, SLC49A4, SLC4A1AP, SLC4A3, SLC52A2, SLC5A3, SLC5A6, SLC66A1LP, SLC66A3, SLC67A2, SLC68A1, SLC71A1, SLC71A2, SLC71A3P,
SLC75A1, SLC7A5P2, SLC7A6OS, SLC8A1, SLC8B1, SLC9A3-OT1, SLC9A7, SLC9A8, SLC9A9, SLC9B1, SLC9C1, SLC9D1, SLCO3A1, SLEAR, SLF1, SLFN11, SLFN12, SLFN13, SLFNL1, SLIRP, SLIRP-OT1, SLIT2, SLK, SLTM, SLX4,
SLX4IP, SLX9, SMAD2, SMAD5, SMAGP, SMAP1, SMARCA1, SMARCAD1, SMARCAL1, SMARCB1, SMARCD3, SMARCE1, SMC1A, SMC1B, SMC5, SMCHD1, SMCO4, SMCR8, SMDT1, SMG1, SMG7-AS1, SMG8, SMIM10, SMIM11, SMIM12,
SMIM15, SMIM20, SMIM26, SMIM7, SMIM8, SMN1, SMN2, SMNDC1, SMO, SMOX, SMPD4, SMYD3, SMYD4, SMYD5, SNAP29, SNAP47, SNAPC3, SNAPC5, SNAPIN, SNCAIP, SND1, SND1-IT1, SNHG20, SNHG4, SNHG7,
SNN, SNORA10, SNORA38, SNORA44, SNORA48, SNORA51, SNORA6, SNORA65, SNORA71D, SNORA7A, SNORA81, SNORD114-21, SNORD12C, SNORD24, SNORD28, SNORD32A, SNORD38B, SNORD43, SNORD44, SNORD45A, SNORD45C, SNORD46, SNORD48, SNORD49A, SNORD58B,
SNORD58C, SNORD61, SNORD69, SNORD77, SNORD79, SNORD83B, SNPH, SNRNP25, SNRNP40, SNRNP48, SNRNP70, SNRPA, SNRPA1, SNRPB2, SNRPC, SNRPD1, SNRPD3, SNRPE, SNRPF, SNRPG, SNTA1, SNTB1, SNU13, SNUPN, SNW1,
SNX15, SNX16, SNX17, SNX19, SNX2, SNX27, SNX29P1, SNX3, SNX32, SNX33, SNX6, SNX7, SNX8, SOCS4, SORD, SORL1, SOS2, SOX5, SP1, SP110, SP2, SPACA9, SPAG16, SPAG5, SPAG7,
SPAG9, SPART-AS1, SPAST, SPATA13, SPATA17, SPATA2, SPATA24, SPATA33, SPATA6, SPC25, SPCS1, SPCS3, SPEF2, SPEG, SPEN-AS1, SPESP1, SPG11, SPG21, SPHK2, SPICE1, SPIDR, SPIN2B, SPIN3, SPIN4, SPINDOC,
SPINT2, SPIRE1, SPMIP4, SPNS1, SPON2, SPOPL, SPPL2A, SPPL2B, SPPL3, SPR, SPRED2, SPRED3, SPRING1, SPRTN, SPRY2, SPRY3, SPRYD3, SPRYD4, SPTAN1, SPTLC1, SPTLC3, SPTSSA, SPTY2D1, SRBD1, SRCAP,
SREBF2, SREK1IP1, SRFBP1, SRM, SRP14, SRP68, SRPK1, SRPX2, SRRM1, SRRM2, SRRT, SRSF1, SRSF11, SRSF3, SRSF5, SRSF6, SRSF7, SRXN1, SS18L2, SSB, SSBP1, SSBP2, SSH2, SSH3, SSMEM1,
SSNA1, SSR1, SSR2, SSR4, SSRP1, SSU72, ST13, ST20, ST6GALNAC6, ST7-OT4, ST7L, STAG3L2, STAG3L4, STAM, STAM2, STAR, STARD10, STARD13, STARD3, STARD4, STARD9, STAT2, STAT5B, STAT6, STAU2,
STEAP2, STEAP3, STEEP1, STIL, STIM1, STIMATE, STIMATE-MUSTN1, STK11, STK32B, STK33, STK36, STK38, STMP1, STOM, STOML2, STPG1, STRA13, STRADA, STRADB, STRIP1, STRIP2, STRN, STRN3, STT3A, STT3B,
STX12, STX17, STX18, STX4, STX6, STXBP3, STXBP4, STXBP6, STYXL1, SUB1, SUCLA2, SUCLG1, SUCLG2, SUCO, SUGCT, SUGP1, SUGP2, SUGT1, SUGT1P3, SULT1C4, SUMF1, SUMF2, SUMO1, SUOX, SUPT16H,
SUPT20H, SUPT3H, SUPT4H1, SUPT5H, SUPT6H, SUPT7L, SUPV3L1, SURF1, SURF6, SUSD1, SUV39H1, SUZ12, SV2A, SVBP, SVIL, SVIP, SWAP70, SWI5, SWT1, SYAP1, SYCE2, SYCE3, SYDE1, SYF2, SYMPK,
SYNC, SYNE1, SYNGR4, SYNJ2, SYNJ2BP, SYNJ2BP-COX16, SYNPO2, SYNRG, SYS1, SYS1-DBNDD2, SYTL1, SYVN1, TAB1, TAB2, TAB3, TACO1, TADA2A, TAF1, TAF11, TAF13, TAF1A, TAF1C, TAF1D, TAF2, TAF3,
TAF5, TAF5L, TAF6, TAF6L, TAF7, TAF9B, TAMM41, TANGO2, TANGO6, TAOK1, TAPBPL, TAPT1, TARBP1, TARDBP, TARS1, TARS2, TAS1R1, TASOR2, TASP1, TATDN1, TATDN3, TAX1BP1, TBC1D13, TBC1D14, TBC1D15,
TBC1D16, TBC1D17, TBC1D19, TBC1D20, TBC1D23, TBC1D25, TBC1D31, TBC1D32, TBC1D7, TBC1D8, TBC1D8B, TBC1D9, TBC1D9B, TBCA, TBCCD1, TBCD, TBCEL, TBCK, TBK1, TBL3, TBP, TBXA2R, TCAF1, TCEA1, TCEAL9,
TCEANC2, TCERG1, TCF12, TCF25, TCF3, TCF4, TCF7L1, TCFL5, TCOF1, TCP1, TCTN1, TCTN2, TCTN3, TDP1, TDP2, TEAD2, TEAD3, TEAD4, TEC, TECPR1, TECPR2, TEDC2, TEF, TEFM, TEKT2,
TELO2, TENT2, TERF1, TERF2, TERF2IP, TESMIN, TET2, TEX10, TEX14, TEX2, TEX22, TEX261, TEX30, TEX9, TFAM, TFAP4, TFCP2, TFIP11, TFPT, TFRC, TGDS, TGFBR1, TGFBR2, TGFBRAP1, TGIF1,
TGIF2, TGIF2-RAB5IF, TGM2, TGS1, THADA, THAP1, THAP2, THAP4, THAP5, THAP7, THAP7-AS1, THAP8, THBS1, THEM4, THG1L, THOC1, THOC2, THOC3, THOC5, THOC7, THRAP3, THSD1P1, THUMPD3, THYN1, TIA1,
TICAM1, TIGD1, TIGD2, TIGD6, TIGD7, TIMELESS, TIMM10, TIMM10B, TIMM13, TIMM17B, TIMM22, TIMM29, TIMM50, TIMM8A, TIMM9, TIMMDC1, TIPIN, TIPRL, TIRAP, TJP1, TJP2, TK1, TLCD1, TLE6, TLN1,
TLR1, TLR3, TLR5, TM2D1, TM4SF4, TM6SF2, TM9SF1, TM9SF3, TM9SF4, TMA16, TMA7, TMBIM6, TMCO1, TMCO4, TMCO6, TMED1, TMED10, TMED2, TMED4, TMED8, TMEM101, TMEM106A, TMEM106C, TMEM120A, TMEM120B,
TMEM126A, TMEM126B, TMEM127, TMEM128, TMEM131, TMEM131L, TMEM138, TMEM140, TMEM141, TMEM143, TMEM144, TMEM147, TMEM14A, TMEM154, TMEM161A, TMEM161B, TMEM164, TMEM167A, TMEM168, TMEM169, TMEM17, TMEM175, TMEM177, TMEM183A, TMEM183BP,
TMEM184A, TMEM184B, TMEM184C, TMEM186, TMEM187, TMEM192, TMEM200B, TMEM201, TMEM203, TMEM205, TMEM208, TMEM216, TMEM217, TMEM219, TMEM220, TMEM222, TMEM223, TMEM230, TMEM231, TMEM234, TMEM237, TMEM242, TMEM244, TMEM245, TMEM248,
TMEM25, TMEM250, TMEM253, TMEM256, TMEM256-PLSCR3, TMEM259, TMEM26, TMEM260, TMEM267, TMEM33, TMEM35A, TMEM38B, TMEM39A, TMEM39B, TMEM41B, TMEM42, TMEM44, TMEM50A, TMEM50B, TMEM52, TMEM54, TMEM59, TMEM59L, TMEM65, TMEM67,
TMEM68, TMEM71, TMEM79, TMEM87A, TMEM9, TMEM97, TMEM9B, TMF1, TMLHE, TMSB15B, TMSB4X, TMTC3, TMUB1, TMUB2, TMX1, TNFRSF14, TNFSF12, TNFSF12-TNFSF13, TNFSF13, TNFSF13B, TNFSF9, TNKS, TNKS2, TNPO3, TNRC18,
TNRC6A, TOB2, TOGARAM1, TOLLIP, TOMM20, TOMM20L, TOMM40, TOMM6, TOMM70, TONSL, TOP1, TOP1MT, TOP3A, TOP6BL, TOPBP1, TOR1AIP1, TOR1AIP2, TOR1B, TOR3A, TOX4, TP53, TP53BP2, TPCN2, TPGS1, TPGS2,
TPI1, TPI1P2, TPPP3, TPR, TPRG1L, TPRKB, TPRN, TPST2, TPT1, TPX2, TRA2A, TRAF3IP2-AS1, TRAF4, TRAF6, TRAF7, TRAIP, TRAK2, TRAM1L1, TRAP1, TRAPPC1, TRAPPC10, TRAPPC11, TRAPPC12, TRAPPC13, TRAPPC2,
TRAPPC2B, TRAPPC2L, TRAPPC3L, TRAPPC5, TRAPPC8, TRAPPC9, TREX1, TRIAP1, TRIB1, TRIB2, TRIM11, TRIM13, TRIM14, TRIM2, TRIM23, TRIM25, TRIM3, TRIM33, TRIM37, TRIM38, TRIM41, TRIM44, TRIM45, TRIM46, TRIM5,
TRIM52, TRIM55, TRIM56, TRIM61, TRIOBP, TRIP11, TRIP12, TRIP13, TRIP4, TRIP6, TRIQK, TRIT1, TRMO, TRMT10A, TRMT10B, TRMT10C, TRMT112, TRMT1L, TRMT2A, TRMT6, TRMT61A, TRMT61B, TRNAU1AP, TRNP1, TRNT1,
TROAP, TRPA1, TRPC1, TRPC3, TRPC4AP, TRPM7, TRPT1, TRPV4, TRRAP, TRUB1, TRUB2, TSACC, TSC1, TSEN2, TSEN54, TSFM, TSG101, TSGA10, TSHZ3, TSLIG2, TSLIG3A, TSLIG3B, TSN, TSNARE1, TSNAX,
TSNAX-DISC1, TSPAN10, TSPAN11, TSPAN17, TSPAN19, TSPAN2, TSPAN3, TSPAN31, TSPYL1, TSPYL2, TSPYL3, TSPYL5, TSR2, TSR3, TSSK6, TST, TSTD2, TTBK2, TTC1, TTC14, TTC21A, TTC23L, TTC27, TTC28, TTC3,
TTC39B, TTC39C, TTC4, TTC7B, TTC8, TTC9C, TTF2, TTI1, TTK, TTLL1, TTLL13, TTLL3, TTLL4, TTLL5, TTPAL, TUBA1B, TUBA1C, TUBB3, TUBB6, TUBD1, TUBE1, TUBG1, TUBG2, TUBGCP3, TUBGCP4,
TUBGCP5, TUBGCP6, TUFM, TUG1, TUT1, TUT4, TUT7, TVP23B, TVP23C, TVP23C-CDRT4, TWF1, TWIST2, TWNK, TWSG1, TXLNA, TXLNG, TXN, TXN2, TXNDC11, TXNDC12, TXNDC17, TXNDC9, TXNIP, TXNL4A, TXNRD3,
TYK2, TYMSOS, TYSND1, TYW2, TYW3, TYW5, U2AF1, UBA1, UBA2, UBA6, UBA7, UBAC2, UBAC2-AS1, UBAP1, UBAP2, UBB, UBE2B, UBE2C, UBE2D2, UBE2D3, UBE2D4, UBE2E1, UBE2E2, UBE2E3, UBE2G1,
UBE2G2, UBE2I, UBE2J1, UBE2K, UBE2M, UBE2N, UBE2Q2P1, UBE2S, UBE2T, UBE2V2, UBE2W, UBE3A, UBE3C, UBE3D, UBE4B, UBFD1, UBL4A, UBL5, UBL7, UBLCP1, UBOX5, UBQLN1, UBQLN2, UBR1, UBR4,
UBTD2, UBTF, UBXN2A, UBXN2B, UBXN4, UBXN7, UBXN8, UCHL3, UCHL5, UCK1, UCKL1, UCP2, UFC1, UFD1, UFL1, UFM1, UFSP1, UFSP2, UGDH, UGGT1, UGGT2, UGT1A1, ULBP1, ULBP2, ULK2,
ULK3, ULK4, UMODL1-AS1, UMPS, UNC119, UNC13B, UNC50, UNC79, UNK, UNKL, UPF1, UPF2, UPF3A, UPF3B, UPP1, UPRT, UQCC1, UQCC3, UQCC6, UQCR10, UQCR11, UQCRC2, UQCRFS1, UQCRQ, URB1,
URB1-DT, URGCP, UROD, UROS, USE1, USF3, USP1, USP11, USP13, USP14, USP15, USP20, USP21, USP24, USP28, USP31, USP32, USP33, USP38, USP39, USP4, USP42, USP45, USP46, USP48,
USP49, USP5, USP51, USP8, USP9X, USPL1, UTP14A, UTP23, UTP25, UTP3, UTP4, UTP6, UTRN, UVRAG, UVSSA, VAMP1, VAMP2, VAMP3, VAMP4, VAMP7, VAPA, VASP, VAV2, VBP1, VCF2,
VCP, VCPIP1, VCPKMT, VDAC1, VDAC2, VDAC3, VEGFB, VIPAS39, VIRMA, VIT, VKORC1, VMA12, VMA21, VMA22, VNN2, VOPP1, VPS11, VPS13B, VPS13C, VPS16, VPS18, VPS26A, VPS26B, VPS28, VPS29,
VPS33A, VPS33B, VPS35, VPS35L, VPS37A, VPS45, VPS4A, VPS4B, VPS50, VPS53, VPS8, VPS9D1, VRK2, VSIG10, VSTM5, VTA1, VTI1B, VWA3A, VWA5A, VWA8, WAPL, WARS2, WASF2, WASHC2A, WASHC2C,
WASHC3, WASHC5, WBP1, WBP11, WBP1L, WBP2NL, WBP4, WDFY2, WDFY3, WDHD1, WDPCP, WDR11, WDR13, WDR17, WDR19, WDR20, WDR24, WDR3, WDR31, WDR33, WDR35, WDR37, WDR43, WDR45, WDR48,
WDR5, WDR53, WDR55, WDR59, WDR5B, WDR6, WDR62, WDR7, WDR75, WDR76, WDR77, WDR83, WDR89, WDR90, WDR91, WDR93, WDSUB1, WFDC3, WFIKKN2, WHAMMP3, WHRN, WNK1, WNT10B, WRAP53, WRAP73,
WTAP, WTIP, WWOX, WWP2, WWTR1, XAB2, XAF1, XBP1, XIAP, XIRP1, XKR8, XPC, XPNPEP2, XPO1, XPO4, XPO5, XPO6, XPO7, XPOT, XRCC1, XRCC2, XRCC4, XRCC5, XRN2, XRRA1,
XTBD1, YAE1, YAF2, YARS1, YBX1, YDJC, YES1, YIF1A, YIF1B, YIPF1, YIPF2, YIPF3, YIPF4, YIPF6, YJU2, YJU2B, YKT6, YLPM1, YOD1, YPEL3, YTHDF1, YTHDF2, YTHDF3, YWHAB, YWHAE,
YY1AP1, ZBED11, ZBED3, ZBED6, ZBED8, ZBED8L, ZBTB20, ZBTB24, ZBTB26, ZBTB3, ZBTB35, ZBTB4, ZBTB40, ZBTB43, ZBTB44, ZBTB45, ZBTB47, ZBTB48, ZBTB5, ZBTB6, ZBTB7B, ZC2HC1A, ZC3H10, ZC3H12C, ZC3H13,
ZC3H15, ZC3H18, ZC3H6, ZC3H8, ZC3HAV1, ZC3HAV1L, ZC3HC1, ZC4H2, ZCCHC10, ZCCHC17, ZCCHC18, ZCCHC7, ZCCHC8, ZCCHC9, ZCRB1, ZDBF2, ZDHHC1, ZDHHC12, ZDHHC13, ZDHHC14, ZDHHC16, ZDHHC18, ZDHHC20, ZDHHC21, ZDHHC23,
ZDHHC24, ZDHHC3, ZDHHC4, ZDHHC5, ZDHHC6, ZDHHC7, ZDHHC8, ZER1, ZFAND2A, ZFAND4, ZFAND5, ZFAT, ZFC3H1, ZFP1, ZFP14, ZFP2, ZFP28, ZFP3, ZFP30, ZFP37, ZFP41, ZFP62, ZFP64, ZFP69, ZFP69B,
ZFP82, ZFP90, ZFPM2, ZFTA, ZFYVE1, ZFYVE19, ZFYVE27, ZFYVE9, ZHX2, ZIK1, ZKSCAN1, ZKSCAN2, ZKSCAN4, ZKSCAN7, ZMAT2, ZMIZ2, ZMPSTE24, ZMYM1, ZMYM2, ZMYM3, ZMYM4, ZMYM5, ZMYND12, ZNF10, ZNF100,
ZNF101, ZNF107, ZNF112, ZNF114, ZNF12, ZNF132, ZNF133, ZNF134, ZNF135, ZNF136, ZNF138, ZNF14, ZNF140, ZNF141, ZNF142, ZNF146, ZNF148, ZNF154, ZNF155, ZNF160, ZNF165, ZNF169, ZNF17, ZNF174, ZNF177,
ZNF18, ZNF180, ZNF181, ZNF182, ZNF189, ZNF195, ZNF197, ZNF2, ZNF202, ZNF204P, ZNF207, ZNF211, ZNF212, ZNF213, ZNF214, ZNF215, ZNF219, ZNF221, ZNF222, ZNF223, ZNF225, ZNF226, ZNF227, ZNF229, ZNF230,
ZNF233, ZNF234, ZNF239, ZNF24, ZNF25, ZNF250, ZNF252P, ZNF252P-AS1, ZNF254, ZNF256, ZNF26, ZNF260, ZNF263, ZNF264, ZNF266, ZNF268, ZNF273, ZNF274, ZNF275, ZNF276, ZNF28, ZNF284, ZNF285, ZNF286A, ZNF286B,
ZNF30, ZNF300, ZNF300P1, ZNF302, ZNF304, ZNF317, ZNF318, ZNF32, ZNF321P, ZNF322, ZNF326, ZNF331, ZNF333, ZNF334, ZNF337, ZNF34, ZNF343, ZNF345, ZNF346, ZNF35, ZNF354A, ZNF354C, ZNF358, ZNF365, ZNF366,
ZNF37A, ZNF37BP, ZNF382, ZNF384, ZNF391, ZNF394, ZNF396, ZNF397, ZNF398, ZNF41, ZNF410, ZNF414, ZNF416, ZNF417, ZNF418, ZNF420, ZNF425, ZNF426, ZNF428, ZNF429, ZNF43, ZNF431, ZNF432, ZNF433, ZNF436,
ZNF44, ZNF440, ZNF441, ZNF442, ZNF443, ZNF444, ZNF445, ZNF446, ZNF45, ZNF460, ZNF461, ZNF462, ZNF470, ZNF473, ZNF48, ZNF480, ZNF484, ZNF485, ZNF486, ZNF487, ZNF488, ZNF490, ZNF491, ZNF493, ZNF496,
ZNF497, ZNF501, ZNF502, ZNF506, ZNF507, ZNF510, ZNF511, ZNF512, ZNF512B, ZNF514, ZNF518B, ZNF519, ZNF524, ZNF525, ZNF527, ZNF528, ZNF529, ZNF530, ZNF540, ZNF543, ZNF544, ZNF546, ZNF547, ZNF548, ZNF551,
ZNF552, ZNF554, ZNF555, ZNF559, ZNF559-ZNF177, ZNF560, ZNF561, ZNF562, ZNF563, ZNF564, ZNF565, ZNF566, ZNF568, ZNF57, ZNF571, ZNF572, ZNF573, ZNF574, ZNF576, ZNF577, ZNF578, ZNF579, ZNF582, ZNF584, ZNF585B,
ZNF586, ZNF587, ZNF589, ZNF593, ZNF594, ZNF595, ZNF598, ZNF599, ZNF600, ZNF610, ZNF611, ZNF613, ZNF614, ZNF615, ZNF618, ZNF619, ZNF620, ZNF621, ZNF623, ZNF626, ZNF627, ZNF629, ZNF630, ZNF638, ZNF639,
ZNF644, ZNF653, ZNF660, ZNF664, ZNF664-RFLNA, ZNF667, ZNF671, ZNF675, ZNF677, ZNF678, ZNF680, ZNF681, ZNF684, ZNF689, ZNF69, ZNF692, ZNF696, ZNF697, ZNF7, ZNF70, ZNF700, ZNF701, ZNF706, ZNF707, ZNF708,
ZNF709, ZNF71, ZNF717, ZNF718, ZNF721, ZNF724, ZNF726, ZNF737, ZNF738, ZNF74, ZNF747, ZNF749, ZNF75A, ZNF76, ZNF761, ZNF763, ZNF765, ZNF767P, ZNF770, ZNF774, ZNF776, ZNF777, ZNF778, ZNF780A, ZNF780B,
ZNF781, ZNF782, ZNF783, ZNF784, ZNF785, ZNF786, ZNF787, ZNF788P, ZNF79, ZNF790, ZNF791, ZNF793, ZNF799, ZNF8, ZNF800, ZNF804A, ZNF805, ZNF813, ZNF814, ZNF815P, ZNF816, ZNF816-ZNF321P, ZNF823, ZNF829, ZNF83,
ZNF830, ZNF836, ZNF837, ZNF84, ZNF841, ZNF843, ZNF845, ZNF846, ZNF85, ZNF875, ZNF879, ZNF883, ZNF91, ZNF92, ZNF93, ZNG1B, ZNG1C, ZNG1E, ZNHIT1, ZNHIT2, ZNHIT3, ZNHIT6, ZNRD2, ZNRF2P1, ZNRF3,
ZPR1, ZRANB3, ZRSR2, ZSCAN12, ZSCAN12P1, ZSCAN16, ZSCAN2, ZSCAN21, ZSCAN22, ZSCAN23, ZSCAN25, ZSCAN31, ZSCAN32, ZSCAN9, ZSWIM1, ZSWIM2, ZSWIM3, ZSWIM7, ZUP1, ZW10, ZWINT, ZXDA, ZXDB, ZYG11B, ZYX,
ZZEF1
